# trim

Organism: Homo sapiens
Source: Harmonizome dataset GeneRIF Biological Term Annotations
Set type: biological term
Association: gene-biological term associations from literature-supported statements describing functions of genes
Measurement: association by literature curation

Genes (14):
- CTLA4 (cytotoxic T-lymphocyte associated protein 4)
- LAX1 (lymphocyte transmembrane adaptor 1)
- PML (PML nuclear body scaffold)
- PRKG1 (protein kinase cGMP-dependent 1)
- RAB8A (RAB8A, member RAS oncogene family)
- TRAT1 (T cell receptor associated transmembrane adaptor 1)
- TRIM16 (tripartite motif containing 16)
- TRIM21 (tripartite motif containing 21)
- TRIM37 (tripartite motif containing 37)
- TRIM39-RPP21 (TRIM39-RPP21 readthrough)
- TRIM5 (tripartite motif containing 5)
- TRIM6 (tripartite motif containing 6)
- TRIM6-TRIM34 (TRIM6-TRIM34 readthrough)
- TRIM7 (tripartite motif containing 7)
